PMC9907088-Data Sheet 9.XLSX-overlap差异基因-ZSCAN2 ZSCAN2
Homo sapiens, Enrichr library Rummagene transcription factors

Study: PMC9907088
Set type: gene sets mined from supplementary tables of open-access papers
Resource: https://rummagene.com/

Genes (493):
ALKBH7 DONSON FBXO5 BTBD7 ZNF623 CEACAM5 MARCKS ZNF189 HSD17B1 FGD2 PARG ACTR3B ASTN2 MOXD1 SH2B1 KIN POLR1G MMAA OR10H4 RNF34 MRGPRX2 WDR3 PXMP4 KLF5 LYZL6
NUDCD1 IL1RAP MBTPS2 FER CAMTA1 GOSR1 ASZ1 ZNF726 ARPC5 CUL1 CUL3 GABRA3 DUSP7 KNL1 ARL6 WDR7 CSNK2A3 GIMAP6 TEP1 SATB2 BACE1 HIBCH GHRL HOXB4 TMOD2
CORO1B FAM89A CTTNBP2NL ZNF287 RAD51 TAS2R50 PTDSS1 PHKB SLC16A2 FPGT-TNNI3K ZNF595 RBMX NUDT15 SLC5A7 RIC1 ZNF566 B4GALT4 TNFRSF10C ACTR8 LMNB2 SEL1L PLCB4 ANAPC7 OR51I1 ENPP2
MRGPRX3 KIF18A SRPK2 RBM4B TIGD2 NHSL3 NHLRC2 THSD7B IL18 NUDT9 DNMBP GTPBP3 GCC1 DNAJB14 ALG10B ZNF716 USP31 CD209 POLR3A ARHGEF10L MKRN3 MED12L ZNF347 BCAS2 DHX57
CHM SLC27A2 LMTK1 ZNF880 RGS3 MON1A TM2D2 NUP50 TNFRSF10A SLC35E2A ACSL1 MRPS11 ZFP3 PLPBP DKK2 PAK5 CEACAM7 ACVR1B RARA NCKAP1 RANBP6 MCL1 SPINT1 VDAC2 H2AC4
E2F6 HTR2C NDUFAF1 TNFRSF8 NID2 UBE2V2 HDDC3 BIRC5 FIGNL1 CD180 ZFP64 NBR1 APOL2 FAABTP PSAT1 NLN YTHDC1 UBL4A RPEL1 NUP155 SPRR1B NDUFA11 MME MAPK14 TRIM14
TAS2R19 TAS2R46 DCP1B HYCC2 NMNAT1 MAN1A2 TAS2R14 TAS2R39 ZNF732 PSG4 OR12D2 TTPA GGCX LRRC31 CEACAM6 DNMT3A IRF2BP1 SPCS2 STEAP3 TSLIG3B GKAP1 CADPS2 ASCL3 ARHGAP12 CISH
KIFAP3 ECPAS MYO1A WIPF1 TDRKH IMPDH1 ARHGEF12 PPP1R14C CFAP418 LSM11 MAT2A CEACAM1 CINP TK1 MRPS5 SLC17A5 RPE WDR36 DMD RAB23 OIP5 AURKA COPZ1 GORASP2 ACSL3
MAS1 RPS15 ZNF2 TCF12 PPP1R1C PGM3 BZW1 ANXA8L1 NMU BBS12 PSG1 RUFY2 EIF1AY SLC18A1 VDR PAPOLG OR8B3 PDLIM5 DDHD1 HYCC1 ZNF117 MON1B OR51E1 RANBP1 SGO2
ATXN3 RAD51C RPS4X CORO2B PSRC1 TAS2R36 EPS15L1 ZFYVE16 SGSH DYNLT3 ZNF174 AMACR FMO5 ABHD11 POLR1H WDR35 HPS4 ANKRD6 PON3 TRPC1 SMURF2 VPS13D SETD3 MTIF2 ASB9
FBXW11 RANBP9 HUNK UBR1 MESD TNFRSF10B CEP76 ZNF728 WDR64 DHX35 RAC1 SLC35E2B PDE3A TMEM39B TIRAP LGALS4 TRIM69 FAM81B RPP25 IFT38 SH3GL3 ZNF665 ANXA8 NFIL3 ELK3
GEMIN6 N4BP2 ING3 ZNF202 GPC6 SNAPC3 ENPP3 EIF2B1 GALR1 CEP170 MCTP1 ZCCHC17 FSCN1 SARM1 RNF111 TAS2R33 UBE2T PIK3C2A GATD3 PIWIL1 ZNF473 PPP1R9A ICAM2 MMACHC REL
TUBB2A PTK6 EFNA3 ING1 TAS2R31 KRIT1 HBP1 GCNT2 THUMPD1 ZNF423 RGMA SKAP2 CXCL2 MYNN TMEM38A IFRD1 KIF20A PGGT1B CLCC1 ZNF718 ZNF629 VEGFC SRP68 ADGRD1 CA10
MBOAT1 GPHN AMDHD1 DDX3Y CBFA2T3 SPART SMC2 TAS2R45 GLDC NRP1 EXOC8 CD200R1L OPHN1 KBTBD3 SLC27A1 TNFRSF10D SANBR PLS1 OR12D1 DOK1 CTBP2 APOL1 ZNF490 CMKLR1 FBXO22
GDPD3 NCOA2 OR8G1 GLCCI1 LECT2 PCDH15 GPSM2 SYT13 NOL3 ZNF160 ALG10 CAPN3 PSG7 CAMKK1 EOLA2 TOM1L1 REEP3 ARHGAP29 PEX11A MRE11 DDX4 H2AC8 PLPP1 NKRF FMR1
LBR BOLA1 ARMCX3 ZC3H13 OR8B2 EIF1AX HECW1 PKIB PRDM1 TMEM87B BANF1 EXPH5 COPS2 NHS SPECC1 ESM1 GPR15LG KCNV1 CDCA8 PHF6 PPIG PSG6 KCNE3 TINAGL1 ZBTB41
ATP7B SALL2 CRIP3 CDC6 SLC5A5 MRPL46 DNTTIP2 TNNI3K MS4A5 TAS2R20 FGD4 RASA1 EOLA1 PRRG1 FRRS1 MTDH TNPO1 PWWP3B BRCA2 TMTC4 MRC1 CXCL1 PPIL4 CARD6 PKHD1L1
CLCN5 OR10H3 SCCPDH FZD3 DNAH5 SMC3 TMEM101 C1D ZMYM3 PKDREJ PSG8 DCTN6 ZNF90 DNAH7 DDX42 NAIP NUP43 STK26 EXOC6 DYNC2LI1 ERCC4 TSFM ABHD13 ZNF708 DDX31
ARL11 DRC4 KCTD11 RAD54B TMLHE AQP11 ELF5 CCDC34 CXCL3 POGLUT2 SLC39A2 ZNF622 TAS2R43 ALKBH3 DDI2 PSG9 PHF3 TMTC2 CREM ITGA10 UBN1 HESX1 ITSN1 IDS ZFYVE19
SNX21 CSNK2A1 COL5A3 SMAD2 LONRF2 EPC2 CD55 NUDT6 B3GALNT2 CLCN3 PPP1R3A ALG14 CD200R1 APEX2 KRT9 PEX11B PSG3 TAS2R30
